X (part 1 of 2)
Homo sapiens, Harmonizome dataset Allen Brain Atlas Adult Human Brain Tissue Gene Expression Profiles

Set type: tissue
Association: gene-tissue associations by differential expression of gene across tissues
Measurement: gene expression by microarray

High expression (1850):
TRIM55, GRK5, CLCNKA, SP5, CCDC102B, P4HA3, CHRNA6, SPAG5, LOC100130700, NUBP1, ENO3, ESYT3, SRD5A2, GPR180, MACROH2A1, CALHM1, ESPNL, UPP1, CLCNKB, MADCAM1, TMEM237, STEAP3, MRPL27, LRRC47, OTX2,
TNNC1, TP53TG3, EOMES, ZNF875, TXN2, PIGH, COQ10A, METTL24, CCNQP1, DDX31, LOC643630, SMARCB1, MYRFL, IDI1, VEGFD, RFC3, SPTBN5, GUCA2B, S100A7, ZNF124, ATP23, YEATS4, LINC00029, SEMA3D, RFESD,
IL15, TUBE1, ALDH1A3, HPDL, PROCR, BUB1B, IFITM10, NOAZFP, GCHFR, ALDOC, RSKR, ERICH2, ECHDC2, HDDC2, DENND5B, HSPB7, RMND1, ECI1, GPR68, FAAP20, RSL1D1, DNAJC3-DT, LACTBL1, POLE3, GJD2,
HCG4, TMEM177, SLC13A4, CHRNB3, CYP4X1, NMRK1, ALKBH3, NAALADL1, UQCRC2, RIT2, SPATA20, ADAMTSL2, CCDC148, CLEC18B, BLOC1S4, MAP3K9, PDK1, RAG1, MICAL2, SGCA, NXPH4, CTHRC1, COX20, VSIG8, L3HYPDH,
RPP38, INTS4P1, LOC729317, FUNDC2, ARHGAP5-AS1, ZRANB1, B3GNT8, AIFM1, SDHB, FHIP1A, NUPR2, KIF2C, ATP5F1B, PTH2, RPL18AP3, MRPL53, CYC1, LOC731157, IFNE, CNTN6, JTB, COL21A1, KCNJ13, MRPS31, INO80C,
TRMT9B, PSMD6, EPPK1, LOC728637, MBL1P, ILF3-DT, PCMTD1, TSLIG1, C8orf33, UBE2G2, PFKM, MGC70870, LRRC36, SFXN4, MYL4, ITPR1, COQ10B, PPP1CC, CCNB1IP1, PARD6A, STK17A, LOC81691, LOC100130100, SLC25A42, LAMTOR5,
SYT14, SMIM3, CLTA, RIPK3, MRPL39, MARCO, SMIM20, FDXR, E2F7, PRPSAP2, RXFP4, CCT4, ADGRF3, CFAP298, COQ9, NGFR, CSRP2, ZDHHC13, JAML, ULBP2, INTS6L, SNRPN, F5, CLEC4M, SCLT1,
XIST, DNAJC4, ADARB1, PIP5K1B, TMED3, THBS1, CAPN14, KLHL5, GARIN5A, TIMM9, TUBD1, CLEC16A, PAPPA2, MYCBPAP, NPRL2, POLR2K, TAS2R10, CCSER1, ITPRIP, SLC1A6, ATP5MG, MAPDA, PARGP1, MOB3C, GBA2,
SUCLG1, B4GALT4, ATP4A, FAM151A, TTR, CTBP2P4, IGHG4, SKIC8, CTBS, ATP5F1A, ORAI2, MIR31HG, SLC25A4, TVP23C, RRH, BDKRB1, SLIRP-OT1, IGBP1, KLK8, CGGBP1, IDNK, VDAC3, SPAG7, ELP4, LARP1B,
TRIM4, LOC440180, MRPL32, PRADC1, TMEM138, CROCCP3, CA8, ARHGEF19, CWC22, CHRNA5, ZNF83, DUS1L, ZNG1E, NOL12, FH, AGL, RNF183, PGM1, UBAC1, ZAP70, CCT2, SLC41A3, IQUB, SPART, PRDX3,
HPD, SMYD3, NAXD, SLC4A11, LXN, PDCD2, UPP2, MRPL46, CES3, SPEF2, LOC441204, PLCB4, LCMT2, STOML2, INTS4P2, PARVG, PRDX5, FBXL15, FOLR1, CNPY1, IDI2, TRMT11, COL4A2, COX17, ADAMDEC1,
LINC02249, EIF3I, POLR1H, MOGAT2, COQ3, UNG, LRRC37A17P, DMC1, LINC00615, FAABTP, H4C8, LRRC23, SAV1, PPA1, RGPD1, DOP1B, PSMA1, MYCBP, C17orf58, LYPLA1, LIF, KRT10, TEX30, ABCA7, NDUFAF5,
CTAGE10P, CTAGE1, PTCHD1, KRT24, KBTBD4, SIDT1, SND1, POLR2I, TMEM192, STAC3, ICMT, ARSK, FCRL6, RNF180, MRPL34, EIF3K, AIP, APMAP, CD14, CLYBL, TMEM106C, KLHL31, CA4, PDCD2L, SCNM1,
ZNF800, SLC25A32, DHRS13, MRPL43, RAB5IF, KLHDC2, RYK, IGIP, LSM2, ARSG, NRK, IER3IP1, MIER1, SLC2A12, DUSP26, NT5M, NDUFC1, MPP4, HDHD3, RELN, SRFBP1, GABARAPL2, EXOSC9, ZDHHC2, RPL5,
HMGN3, PIP4P2, PRSS8, CAPN5, XBP1, LSM1, TUFM, ST20, CCDC81, RBKS, TIMM23, BTN3A3, SEMA3C, LHFPL6, LYPLA2P1, FBXW10, FNDC5, OPRM1, CFAP44, KLHL24, ABHD2, PATJ, HOXD9, SPAG8, ST20-AS1,
LOC729222, DCTPP1, SNHG15, TEKT3, GFPT2, OR51G2, DOK4, NARS2, MATCAP2, GABRA6, LOC100128239, CTBP2P5, PDCD6, SLC71A2, TRANK1, RPL3P2, POLR3C, XIRP1, EFCC1, TBL1XR1, CSDC2, MIRLET7BHG, BMP4, EN1, IMPDH1,
FAM24B, DRG1, LYPLA2, PLEKHA3, ANAPC16, ACAT1, MRPS7, FASTKD1, RPS19BP1, HLTF, RSRC1, WHAMMP3, RAB3IP, DNAJC25, FEM1C, AMY2A, KCNK3, PCNA, NDUFS2, TTBK1, POLD2, CKMT1B, BDKRB2, POLR3F, PRKRA,
CAPS2, NREP, LRRC37A16P, PAIP2, UQCRH, ECRG4, NT5C, LSMEM1, H4C14, GSTA4, BAG3, ACSF2, FBXL5, NAAA, PPARGC1A, HYAL1, ZNF273, CP, NDUFV2, LINC01003, LOC649305, HPX, TSNARE1, UQCRHL, THAP7-AS1,
BCL2A1, ZNG1A, NDUFS8, SLN, LDHA, FRAT2, PHF19, COX8A, MRPL33, TTC21B, BARHL1, NUP62CL, ARHGEF16, HAT1, GDPD1, PGAM2, FBXO25, EIF4H, FZD6, TUBA8, DCAF10, COG2, ATP11C, LPL, TRIB1,
CYP4Z2P, ELOF1, CCT7, PPM1H, TXNDC15, RCHY1, LTAP1, PARPBP, HSD11B1, YTHDC2, ZNF32, DDIT3, DRC3, OSBPL2, CFAP70, METTL21C, SNAI2, RPS10, CRELD2, RPL3, NDUFB4, TMEM9B, CEP112, HEATR3, DPY19L2P4,
ABHD10, LOC100131471, SLC25A5, MTHFS, DHRS7, COPS6, ETV2, SHROOM3, SCX, PPIL3, ICA1, DTWD2, ORAI3, PLK4, PHB2, CENPV, BTBD3, UAP1, PINX1, CMSS1, ZSCAN10, METTL23, COG6, SLC25A11, GFOD3P,
MAGEF1, ZCCHC9, PLAC8L1, KCTD8, PEX39, KLHL20, PELO, EIF3IP1, NBEA, RINL, CCDC110, COA1, ALG10B, MCRIP2, ZNF844, CYP39A1, FAM216A, CDC26, SUMO1P1, TCF15, ATG10, PKN1, KLK10, RPS3A, TIMM21,
CLIC6, TMEM74, ABHD14A, AHI1, PARK7, ATG3, EFHC1, MMADHC, NDUFB2, FANCB, LRRC26, AMY1B, PIK3R3, COQ4, MACROD1, COX6B2, MAGOH, LOC100129104, IFT38, UNC119, TLCD4, SULT2B1, MRPL22, MIR4453HG, SLC27A2,
IBSP, OR10H1, THAP4, CHRDL2, SMIM8, NPPC, MAGED2, HIF1A, GPR84, LOX, MTRF1, RNFT1, ENPP3, LRRC37A3, RPA1, RFC4, PROCA1, PRSS36, SLCO4A1, C18ORF21, RPL6, LOC729732, DNAAF2, YIPF7, RPL26,
ZNF91, ZP3, ZNF132, ALDH1A2, COL28A1, ARIH2OS, GPX7, IBTK, YRDC, SDF2, SIGMAR1, SRL, TRH, STK17B, LPAR2, ACYP1, MPLKIP, KHDC1L, AGBL3, SSU72, PCP2, TSC22D3, SAMD14, PWARSN, MFF,
IARS1, TAF7, COLQ, CENPC, PRSS30P, OPLAH, DCDC1, MRRF, DPY19L2, HILPDA, SLC29A2, DCAF8L2, TMEM61, H4C1, URI1, PSAP, IFRD1, LINC01205, JAGN1, ATG4D, RTL1, IL17RE, ECSIT, ZNF527, PRRC1,
AUP1, CTBP2, GPR171, SNRPB, WHAMM, ELL3, SPAG1, GET3, TCTN3, VWC2, POLR1C, NEURL2, SELENOS, NOSIP, PTPRB, KDM4D, TBX21, SLC25A17, LOC100130256, WASF3, LOC100286946, PTGES2, TCEAL9, ZNF525, PUS10,
IGFBPL1, SLC25A5P1, SDHAF1, B3GALNT2, IGF2BP2, FAM241B, TRAPPC3, CKMT1A, HDDC3, ACADM, LUM, POLR2J4, DTYMK, MARCHF8, THUMPD1, GNB5, PRSS27, BLMH, LSM7, GABRA1, P3H4, LOC390282, DRICH1, MSRA, TMX2,
PLCD4, RSL24D1, ZNF200, MPP3, EFR3A, INPP4B, GEMIN4, VPS72, SCML1, MRPS2, DANCR, RPUSD2, HES7, HEXIM2, SPOCD1, TRIM32, TMEM163, H1-3, GGH, TNF, MAP3K21, COX14, ESPN, ARL4C, TUBA3C,
CPSF6, AFF2, ZFPM2, MRPS18B, PDIK1L, MORN1, LYRM1, THAP5, MDP1, WDFY3-AS2, TMCC1, LYSET, GPN3, SETDB2, MSTN, CDIPT, LOC151174, CEP44, RPS5, GLS2, BTF3P11, ACAD8, FBXL21P, ADPRS, SEMA3A,
UGCG, TRMT6, UBXN10, RIPPLY2, YWHAQ, ESD, RXYLT1, TMEM62, TMEM11, SNRPA1, POLR2H, FKBP7, USP39, CCNI, FGL2, PLK5, GPR135, MYNN, ANGPT1, ANKRA2, HAUS1, PRMT1, LOC391322, SLC2A11, HOMER3,
IMMP2L, TTK, AKR1A1, KATNBL1, ZNF564, TTI2, GTF2A2, BCL6, SLC39A13, ARMH4, RNF216P1, FSTL5, PDE1A, MAPKAPK2, CAND1, LOC729164, OSER1, ZNF607, TCAIM, TFAM, RPL13AP20, RPL9, LOC493754, ECM2, MIX23,
LOC283588, CRADD, MINAR1, SIRT6, PIGY, AKAP1, TRIM67, CALB1, HMCES, PDSS1, CZIB, ALG10, PHAX, LINC00900, VHRT, MRPS24, C19orf73, PELI2, CASQ2, LTB, KRT19, GOLT1A, ZNF75D, STXBP5L, AMDHD1,
PTPRR, AS3MT, FAM117A, SURF1, CCDC12, SKA2, PPP1R13L, CFAP96, TLE5, ST7-AS1, PHIP, GOLGA2P10, CAPS, ERMARD, MYC, TK1, MAP7D3, CABP7, ZBTB38, TSPAN9, ZNF385D, RNF222, RPL17, EIF2B4, ZNF684,
ANO1, PDE12, MRPS35, NDUFAF4, MORF4L1, ATRAID, ZNF726, SYT4, NDUFA12, LOC100288798, ESM1, C17orf100, UTP18, POLR3K, COMMD8, FASTKD5, CHTOP, NSG1, RPL21P44, UQCC4, GEMIN8P4, PRCP, MROH8, DIPK2A, ZFP91,
MKS1, MSANTD4, SPTSSB, ACSF3, KRIT1, SLC25A6, DKFZP586I1420, ITGB5, RSPH4A, H2AZ1, LOC729839, ABT1, VAMP4, METTL25B, ZNF528, SSR2, HECTD1, NR2F6, SNX14, HERC3, EEF1G, STK33, SEC22B, RPA2, GLCE,
LTK, AP5M1, USP16, RHOF, SAMD3, ALKBH2, HDHD5-AS1, CLK4, NEMF, SH3GL2, MMP14, NHLRC2, RAB28, CD40, NUDT8, GLIDR, OXCT2, ELP6, RPAIN, ZAR1L, RPL7, LGR4, LOC100129492, TPI1, HERPUD2,
ARFGAP3, MTO1, IRAK1BP1, FASTKD4, N4BP3, IFT46, TSPAN7, PRDX2, IL20RA, MPV17L, SRSF9, SEPTIN7P9, SLC46A2, COMMD3, GTF3C3, HNF4A, ZNF185, PPP1R17, RPL21, KIAA1143, DLG1, SNHG10, SYCP2L, GNPDA2, ANKRD54,
MAIP1, H1-4, ZNF625, CMC1, FRMD6, LINC00312, ASNSD1, ITGBL1, ANGPTL7, SRGAP2C, CHCHD1, FBXO4, SPINK6, TUB, ZFAND2B, LINGO3, HSD17B14, KRTAP5-AS1, ZNF780A, KAT5, ANKRD6, NACA2, C18orf15, LOC644006, TPRKB,
RBM8A, SNRK, ZNF322, LGALS12, C7, RWDD4, TNIP3, SNHG8, ZNF382, NOP56, RHOXF1, ERGIC3, KPNA5, MRPL58, RNF216, RBM23, ODAD3, GIPC3, LRRC38, CENPM, HPF1, CADPS2, AAAS, METTL25, SNRPD1,
FKBP3, SCGN, DNAH2, INSL3, AFMID, TBC1D3P5, ATL2, ASH1L-AS1, ZNF680, KCTD14, RUMY4, ARL5A, TRPM3, ZNF670, C6orf118, DCUN1D2, TMCO1, CRK, SLC9A5, EEF1AKMT2, MAPK9, FNDC11, SPON2, TBC1D9, PSMA7,
ZNF219, MALSU1, ACBD6, TBC1D3F, EPB41L5, NAA20, MSX2P1, CYB5A, GTF2F1, WASHC2A, LINC01011, IFT81, MYL12B, APPL1, TMEM116, KDF1, TOE1, FLYWCH1, ZIC2, LOC100287049, PALB2, PRORSD1P, SMPDL3B, GP6, LOC100128288,
SPINT2, HNRNPA1L2, ZNF493, PCDHA8, MRPS5, EIF4B, AXIN2, ZNF627, NUDT16L1, TMLHE, LOC124685, NECAP1, DFFB, CNPY2, HAUS4, SLC4A7, IFI27L1, LDHC, C11orf16, SLC4A5, RPL12, PRIM1, SPINT1, SLC22A5, MPZL3,
NOA1, CHAD, HELQ, ARHGEF33, TTC33, UBE2L6, AFF3, PDC, PUS3, EVA1C, CFAP43, CUX1, MNS1, RAB24, CIAO2A, RRM2, TMEM129, MITD1, PPP6R3, ADPRM, H3C1, ASPSCR1, MAN1B1, KCNK1, TRIR,
CDR2, PLCL2, FAHD2B, DEFB121, WEE2-AS1, RPL17P50, ABHD16A, TTF1, MEIG1, WTAP, MCF2L-AS1, PCDHAC1, SPPL2A, VAMP8, KHK, PCDHAC2, JADE1, SELENOK, C5orf24, MARS2, MLH1, CRTAM, DNASE1, PEF1, GBA3,
TCTN2, PKLR, RPL15, ERG28, MEGF11, ARG2, HELB, CIDEB, ATP6V1G2, RDH12, CYP11A1, SMCHD1, TIMM13, LOC100287430, EMC4, ZNF79, SNIP1, DRAP1, GTF2A1, ELK4, CIAPIN1, CSTF2, PLPP6, HIGD2A, TMEM185A,
XRCC1, CKS2, TCF4, IRGC, KIAA1586, SNRNP48, CASP3, OGFOD2, DHPS, TCAM1P, DLD, ANAPC7, LINC00921, CCNG2, UQCRHP2, PWP1, ZNF641, SNAP29, ORC4, SLC9D1, ODC1, SLC33A1, ZNF840P, TRPC3, SLC9A3-OT1,
LOC729887, CXXC5, RNF150, MAGIX, ACTL8, EPB41, RNF166, CORO2A, NPW, RPS7, PKP2, ZFP30, ZNF880, NSUN5P1, MCM6, SLC6A7, EDF1, TGS1, RPL14, PRRT4, GLCCI1, SRA1, MKRN1, ZFX, ARRB2,
ZIM2, RPA3, SYNE4, OIP5-AS1, POLR2B, PHF20L1, IRF7, PURG, CPVL, ATP2A3, HYCC2, PRSS55, FLACC1, SUGT1P3, CDO1, DDX39A, RACK1, ZNF470, NISCH, CCDC82, ARAP3, PREB, LCN8, EMC9, SPPL2C,
REV3L, TMEM109, SYNE1, ZNF596, TMSB15A, GBGT1, RNF115, SLC5A5, PIGS, TDP2, IQCC, TMEM35B, AKAP12, KAT8, C15orf61, CIB2, EXOSC7, IP6K2, REX1BD, EIF3D, SND1-IT1, CEP152, OR6C76, ZBED5, GLA,
RIC3, PCDHA1, PMS1, RBBP4, ZNF638, LOC440311, RPL8, PISD, CGRRF1, CUEDC2, EIF2B2, LRFN4, CCDC171, ATP7B, ZNF583, OR1F1, IGHG2, KIF16B, PRIMPOL, ZNF595, ARF6, PCDHA5, NDUFA7, SMIM19, GLRA2,
COPB1, ATOSA, ROGDI, LSM6, SHPRH, DDHD1, MB21D2, ZNF540, PTGR1, DDX11, MRPL54, FAM114A1, PTCD3, MRS2, WFDC1, IFRD2, GALK1, RRS1, PIP5KL1, KHDRBS1, PPIE, ARMC8, RPL24, LETMD1, USP51,
GAS5, EN2, CRY1, SCRN2, BIRC5, REL, PRXL2C, ZNF433, CSRNP1, NHLRC4, SH3BP1, SMPX, RPP21, NUDCD1, CCDC18, SLC1A7, RBIS, ST7, MON2, CACNB4, ST13P4, SSPOP, CNPPD1, TRAPPC8, IGFBP5,
SLC35G2, CEP170, ZBTB6, SLC2A8, C17orf107, C12orf57, ARID2, LARP1BP1, MTPAP, RPF1, CTDSP1, ST6GALNAC4, IL11, KRTAP10-3, SLC19A2, CHRD, GATD3, TTC9, CIART, EBF1, MRPL9, UBAP1L, CALML4, SERBP1, PSMA2,
MCEE, LGALS13, SLIT3, EED, TRIM47, ABCA11P, G2E3, CSPP1, ZNF496, ARL14EP, COPZ1, OXA1L, TOB2, PPP2R2D, SMPDL3A, VPS16, IRF3, NDRG3, ALAS1, WRAP73, PPIG, PDLIM3, PHF20, C20orf203, IGSF9B,
PRUNE1, PQBP1, LOC100134173, SAXO6, VIT, ZNF430, NEU1, ITGB2, RFLNA, FOXJ1, CYCS, ZNF354B, ARMCX4, LOC100506282, LOC100131943, LY6K, PI4KB, PDCD4, ZNF257, CEP135, NR1D2, TM9SF2, RADIL, ZXDB, LIN7A,
SCAF11, CERKL, TMEM147, WDR91, CTNNBIP1, NIF3L1, PIKFYVE, KIAA0825, MICALL2, GPLD1, HTR5A, ERCC4, SYT12, BAZ1B, OGDHL, LOC649294, LOC387820, IDH3B, TATDN1, CASP14, CTXN2, DUSP10, RDH13, MAEL, DDX50,
OGFRL1, ANP32E, RBM45, IMP3, SPEN-AS1, COMMD7, ERI1, PHEX, ZNF205-AS1, TRAPPC2B, ALS2, MLST8, SLC24A5, KLHL28, LYSMD2, CCNJ, POPDC2, MRPS11, SPOP, SERTAD3, AUH, THAP2, DNA2, SNRPG, P2RX4,
RAB40A, DUT, TMEM222, MED17, H4C3, RMDN3, LOC730183, ZNF681, CBX7, MYMK, EXOSC4, SLC49A3, CDK13, TLL1, UPF3B, MEGF6, EPOR, TIGD5, SNHG17, SPTSSA, RPS4X, UBE2D4, LINC00526, HLA-DPA1, ELOVL3,
LOC100132644, NUP205, SYT9, CHN2, ZNF76, C11orf52, RALGAPA1, ELMOD2, ELP1, PYM1, PAQR3, HNRNPDL, ITGB3BP, TRIM17, PTPN20, SOCS1, NEUROD1, HLA-DPB1, H3C13, DDIT4, LUC7L2, KRTDAP, ACVR1, PHTF1, MRFAP1,
EEF1A1, MYEF2, RPS10P7, ZNF451, BCS1L, MREG, GPR158, NCK2, ITPRID2, DEK, MCM4, ITGA2B, RPUSD4, ADAMTS16, KRT31, EME2, AKT1, DPP7, ZNF354C, MRPL48, EPHA1, ANKRD36B, PHOX2A, ITM2B, TSTD2,
VDAC2, CDKL3, HEATR4, SLC35A1, GGA2, ABCD4, BCKDHA, NAIP, RNF152, LOC441728, HAGH, EIF3E, ZNF709, H4C5, BAZ2B, RAD1, SGMS2, H2BW4P, TARBP1, SELENOT, LOC440461, MPDU1, SLC35F4, STIP1, BCL2L15,
PTPN4, SBSN, SCAND3, C11orf58, TRMT112P6, RAB39A, TGDS, PCBP3, PDE6D, LOC100272217, LOC100129138, NANOGP1, STN1, ARSJ, ERGIC2, AP1S3, CLPP, SLC46A3, ANKRD12, FLRT3, MUTYH, EEF1D, VLDLR-AS1, ZNF281, ESCO1,
SSC5D, SELENOI, LRRN4CL, FAM76A, BEST3, PTEN, PKIB, CACNA1G, CPLX4, FAM13A, CCDC93, NFU1, CA7, LINC00475, GRK4, CCZ1, APRG1, C12orf56, GGNBP2, DHRS12, DSCR10, LYST, ATP1B3, ZNF761, FABP7,
H2AZ2, ORC5, AGT, HMGN4, CERK, SS18L2, VPS37A, MAD2L1BP, FTSJ1, AFTPH, MAGOHB, GRM1, SLC25A24, ZNF599, BMS1P20, RPL13P5, EPN3, BRAF, ZNF280D, RPL10A, TMEM67, SWSAP1, CD70, ADAM22, RBM7,
TIMM44, ADSL, CAMK4, ZNF302, RBM39, DGKE, RAB26, LUC7L3, EEF1AKMT1, EPHA7, ANAPC10, RPAP2, APBB3, USP44, CTSF, U2AF1L4, TBCCD1, EFCAB7, TINF2, TRMT61B, CCDC59, DUS2, RAB27A, NTRK3, BRPF1,
SFTPA1, PPM1J, ACTRT3, H3-4, SESN1, AGAP11, TRDN, SLC25A27, ZNF141, SLC52A2, RAD52, NEB, NIBAN3, PPCDC, PCF11, ERCC3, NOD2, ITGA4, FAM131C, BICD1, STARD5, PSMC1P9, NRF1, DSCC1, NR3C1,
MORF4, ETAA1, H4C2, LOC157562, USP45, LTV1, RAF1, UNC50, TIMM22, ARNT, CBLB, CDS1, HCCS, PARP16, METTL13, RNF8, HERC2P4, BCCIP, ZNF251, FUBP1, EIF3LP3, COQ5, MOCOS, H3C6, LOC100131289,
FANCE, RORA, WDR82, RPL13AP5, DND1P1, PCGF2, DDX56, NUP37, PDE9A, ZNF222, FMR1, ZNF791, ZNF12, RNF168, LOC100147773, LRRC3B, FAM209A, DPH6, CNTN4, ZNF446, HARS2, H1-2, PIN4, TMED4, RPL13,
ZNF292, FBXL22, PPP1CA, ZFAS1, ZNF320, EPM2AIP1, CYP2E1, ZNF706, RIOX1, SF3A3, NDUFS6, LINC03124, RPS6KA5, RPL36A, OXSM, LOC730268, CCDC181, CFAP300, XKR8, SRRM3, SLC37A1, DRAM2, RPL36AL, PENK, AKR1B1
